Organism: Schizosaccharomyces pombe
Source: PomBase single-locus phenotype annotations

Genes whose perturbation gives this phenotype (4):
- hsp9 (lipid-binding protein Hsp9): hsp9+ (wild_type, Overexpression, cell growth assay) PMID:22182414
- omh2 (alpha-1,2-mannosyltransferase Omh2): omh2delta (deletion, cell growth assay) PMID:19054127
- dri1 (RNA-binding protein involved in heterochromatin assembly Dri1): dri1delta278C (partial_amino_acid_deletion, Not assayed or wild type, cell growth assay) PMID:33946513; dri1delta200C (partial_amino_acid_deletion, Not assayed or wild type, cell growth assay) PMID:33946513; dri1delta (deletion, cell growth assay) PMID:33946513; 3 more
- omh1 (Golgi alpha-1,2-mannosyltransferase Omh1): omh1delta (deletion, cell growth assay) PMID:19054127

Phenotype: resistance to heat
A cell phenotype observed in the vegetative growth phase of the life cycle in which cells show decreased sensitivity to heat.
Identifier: FYPO:0002626
Synonyms: heat resistance; increased growth during cellular response to heat; increased vegetative cell population growth during cellular response to heat; resistance to heat during vegetative growth; resistance to high temperature; resistant to heat
Parent terms: is a resistance to stress during vegetative growth
